# septin ring assembly (GO:0000921)

Organism: Saccharomyces cerevisiae
Source: YeastEnrichr library GO Biological Process 2018
Set type: genes annotated to a Gene Ontology biological process

Genes (19):
- CDC3 (septin CDC3)
- ICE2 (Ice2p)
- BNI5 (Bni5p)
- SHS1 (septin SHS1)
- CEP3 (Cep3p)
- CDC10 (septin CDC10)
- DMA1 (ubiquitin-conjugating protein DMA1)
- ASR1 (ubiquitin-protein ligase ASR1)
- SPR28 (septin SPR28)
- CDC12 (septin CDC12)
- GIN4 (protein kinase GIN4)
- SPR3 (septin SPR3)
- CBF2 (Cbf2p)
- DMA2 (ubiquitin-conjugating protein DMA2)
- ELM1 (serine/threonine protein kinase ELM1)
- CDC11 (septin CDC11)
- KCC4 (serine/threonine protein kinase)
- SKP1 (SCF ubiquitin ligase subunit SKP1)
- CTF13 (Ctf13p)
